CHRNA7 -> NOS1 Production
Homo sapiens, Enrichr library Elsevier Pathway Collection

Set type: genes taking part in a curated pathway
Resource: http://www.transgene.ru/disease-pathways/

Genes (17):
ADCY6, APP, BRAF, CHRNA7, CREB1, FYN, GRB2, KRAS, MAP2K1, MAP2K2, MAPK1, MAPK3, NOS1, PTK2, RAP1A, RASGRP1, SOS1
